Organism: Rattus norvegicus
Source: Rat Genome Database disease ontology annotations
Evidence codes: ISO sequence orthology

Genes annotated directly (1):
- Pik3ca (phosphatidylinositol-4,5-bisphosphate 3-kinase, catalytic subunit alpha): ISO from OMIM; ISO from ClinVar PMID:25741868

Disease: cerebral cavernous malformation 4
A cerebral cavernous malformation that has material basis in somatic mutation in the PIK3CA gene on chromosome 3q26.32.
Identifier: DOID:0061395
Synonyms: CCM4; cerebral cavernous malformations 4
Parent terms: is a Familial Cerebral Cavernous Malformation
